Organism: Homo sapiens
Source: miEAA, NPInter mature

microRNAs (17):
hsa-miR-1321, hsa-miR-149-3p, hsa-miR-20a-3p, hsa-miR-2116-3p, hsa-miR-217-5p, hsa-miR-223-3p, hsa-miR-302a-3p, hsa-miR-3171, hsa-miR-340-3p, hsa-miR-410-3p, hsa-miR-4288, hsa-miR-4292, hsa-miR-544a, hsa-miR-548c-3p, hsa-miR-548m, hsa-miR-586, hsa-miR-632

microRNA set: DBP
